Disease: cyclic hematopoiesis
Species: Mus musculus
Database: Alliance of Genome Resources disease annotations
Description: A rare disease characterized by regular 21-day cyclic fluctuations in the number of blood neutrophils, monocytes, eosinophils, lymphocytes, platelets, and reticulocytes. The recurrent severe neutropenia causes patients to experience periodic symptoms of fever, malaise, mucosal ulcers, and, rarely, life-threatening infections. (OMIM)
Identifier: DOID:5339
Synonyms: cyclic agranulocytosis; cyclical neutropenia; cyclic leucopenia; cyclic neutropenia; periodic neutropenia
Parent terms: is a neutropenia
Evidence codes: IEA electronic annotation

Associated genes (1):
- Elane (elastase, neutrophil expressed): implicated via orthology, IEA based on ELANE (Hsa)
